# decreased size of the proliferative region

Organism: Xenopus laevis
Source: Xenbase phenotype annotations

An abnormal reduction in the size of the proliferative region.

Genes whose perturbation gives this phenotype (1):
- notch1.L (notch 1 receptor L homeolog): mRNA injection PMID:31899211

Identifier: XPO:0128332
Synonyms: abnormally small proliferative region
